Gene list: SK-NEP-1
Species: Homo sapiens
Database: Harmonizome dataset COSMIC Cell Line Gene CNV Profiles
Description: disease: Wilmstumor (kidney primary) (Cell Line Ontology, CLO_0009055)
Set type: cell line
Association: gene-cell line associations by copy number variation of gene across cell lines
Measurement: copy number variation by microarray

Low copy number (8):
PSIP1, CCDC171, LINC03041, SH3GL2, CNTLN, BNC2, LOC649352, ELAVL2
